# vascular type Ehlers-Danlos syndrome

Organism: Rattus norvegicus
Source: Rat Genome Database disease ontology annotations
Evidence codes: ISO sequence orthology; ISS sequence or structural similarity

An Ehlers-Danlos syndrome that has material basis in heterozygous mutation in the COL3A1 gene on chromosome 2q32 and that is characterized by the association of unexpected organ fragility (arterial/bowel/gravid uterine rupture) with inconstant physical features as thin, translucent skin, easy bruising and acrogeric traits.

Genes annotated directly (1):
- Col3a1 (collagen type III alpha 1 chain): ISO from OMIM; ISO from ClinVar PMID:11577371; ISS from MouseDO

Identifier: DOID:14756
Synonyms: AUTOSOMAL DOMINANT EHLERS-DANLOS SYNDROME, VASCULAR TYPE; autosomal dominant type IV Ehlers-Danlos syndrome; EDSVASC; Ehlers Danlos Syndrome, arterial type; Ehlers Danlos syndrome, Ecchymotic type; Ehlers Danlos syndrome, Sack Barabas type
Parent terms: is a autosomal dominant disease; is a Ehlers-Danlos Syndrome Type 4
Child terms with annotated genes: Polymicrogyria with or without Vascular-Type Ehlers-Danlos Syndrome (1)
